Disease: eclampsia
Species: Mus musculus
Database: Alliance of Genome Resources disease annotations
Description: A pre-eclampsia characterized by the presence of seizures.
Identifier: DOID:13593
Synonyms: eclampsia in puerperium; eclampsias; postpartum eclampsia
Parent terms: is a pre-eclampsia
Evidence codes: IEA electronic annotation

Associated genes (1):
- Il6 (interleukin 6): implicated via orthology, IEA based on Il6 (Rno)
